microRNA set: NONHSAG022998
Species: Homo sapiens
Database: miEAA, NPInter precursor

microRNAs (1):
hsa-mir-196a-2
